Organism: Homo sapiens
Source: Rat Genome Database disease ontology annotations
Evidence codes: IAGP association of genotype and phenotype

Genes annotated directly (1):
- HDAC4 (histone deacetylase 4): IAGP from ClinVar; IAGP from OMIM; IAGP from ClinVar PMID:25741868; 1 more

Disease: NEURODEVELOPMENTAL DISORDER WITH CENTRAL HYPOTONIA AND DYSMORPHIC FACIES
This disease is an autosomal dominant disorder characterized by global developmental delay, impaired intellectual development, seizures, distinctive facial features, scoliosis, delayed closure of the anterior fontanel, and nonspecific brain abnormalities.
Identifier: DOID:9007607
Synonyms: HDAC4-RELATED CONDITION; NEDCHF
Parent terms: is a Facies; is a Neurodevelopmental Disorders; is a Muscle Hypotonia
